Organism: Homo sapiens
Source: miEAA, TransmiR Tissues precursor

microRNAs (1188):
hsa-let-7a-1, hsa-let-7a-2, hsa-let-7c, hsa-let-7d, hsa-let-7e, hsa-let-7f-1, hsa-let-7g, hsa-let-7i, hsa-mir-1-1, hsa-mir-1-2, hsa-mir-100, hsa-mir-101-1, hsa-mir-101-2, hsa-mir-10392, hsa-mir-10393, hsa-mir-10394, hsa-mir-10395, hsa-mir-10396a, hsa-mir-10397, hsa-mir-10398, hsa-mir-10399, hsa-mir-103a-1, hsa-mir-103a-2, hsa-mir-10400, hsa-mir-10522,
hsa-mir-10523, hsa-mir-10525, hsa-mir-10526, hsa-mir-106b, hsa-mir-10a, hsa-mir-11181, hsa-mir-11399, hsa-mir-11401, hsa-mir-1178, hsa-mir-1179, hsa-mir-1180, hsa-mir-1181, hsa-mir-1183, hsa-mir-1184-1, hsa-mir-1184-3, hsa-mir-1199, hsa-mir-1200, hsa-mir-1205, hsa-mir-1207, hsa-mir-1208, hsa-mir-12114, hsa-mir-12115, hsa-mir-12116, hsa-mir-12117, hsa-mir-12119,
hsa-mir-12121, hsa-mir-12122, hsa-mir-12124, hsa-mir-12126, hsa-mir-12127, hsa-mir-12132, hsa-mir-12133, hsa-mir-12136, hsa-mir-1224, hsa-mir-1225, hsa-mir-1226, hsa-mir-1227, hsa-mir-1228, hsa-mir-1229, hsa-mir-1233-1, hsa-mir-1233-2, hsa-mir-1234, hsa-mir-1236, hsa-mir-1237, hsa-mir-1238, hsa-mir-1243, hsa-mir-1244-1, hsa-mir-1245a, hsa-mir-1245b, hsa-mir-1248,
hsa-mir-1249, hsa-mir-1250, hsa-mir-1252, hsa-mir-1255a, hsa-mir-1255b-2, hsa-mir-1256, hsa-mir-125a, hsa-mir-125b-1, hsa-mir-125b-2, hsa-mir-126, hsa-mir-1260b, hsa-mir-1262, hsa-mir-1266, hsa-mir-1267, hsa-mir-1268b, hsa-mir-1271, hsa-mir-1273c, hsa-mir-1277, hsa-mir-1278, hsa-mir-128-2, hsa-mir-1281, hsa-mir-1284, hsa-mir-1286, hsa-mir-1287, hsa-mir-1288,
hsa-mir-1289-1, hsa-mir-129-1, hsa-mir-129-2, hsa-mir-1290, hsa-mir-1291, hsa-mir-1292, hsa-mir-1293, hsa-mir-1294, hsa-mir-1301, hsa-mir-1302-10, hsa-mir-1302-11, hsa-mir-1302-2, hsa-mir-1302-3, hsa-mir-1302-4, hsa-mir-1302-5, hsa-mir-1302-9, hsa-mir-1303, hsa-mir-1304, hsa-mir-1306, hsa-mir-1307, hsa-mir-130a, hsa-mir-130b, hsa-mir-132, hsa-mir-1322, hsa-mir-133a-1,
hsa-mir-1343, hsa-mir-135b, hsa-mir-137, hsa-mir-138-1, hsa-mir-138-2, hsa-mir-139, hsa-mir-140, hsa-mir-141, hsa-mir-144, hsa-mir-145, hsa-mir-1469, hsa-mir-146a, hsa-mir-146b, hsa-mir-147b, hsa-mir-148b, hsa-mir-149, hsa-mir-150, hsa-mir-151a, hsa-mir-152, hsa-mir-153-1, hsa-mir-1537, hsa-mir-1538, hsa-mir-1539, hsa-mir-154, hsa-mir-155,
hsa-mir-15a, hsa-mir-16-1, hsa-mir-17, hsa-mir-181a-1, hsa-mir-181a-2, hsa-mir-181b-1, hsa-mir-181b-2, hsa-mir-181c, hsa-mir-181d, hsa-mir-1825, hsa-mir-1843, hsa-mir-185, hsa-mir-186, hsa-mir-187, hsa-mir-188, hsa-mir-18a, hsa-mir-1908, hsa-mir-1909, hsa-mir-190a, hsa-mir-191, hsa-mir-1910, hsa-mir-1913, hsa-mir-1914, hsa-mir-1915, hsa-mir-192,
hsa-mir-193a, hsa-mir-193b, hsa-mir-194-2, hsa-mir-195, hsa-mir-196a-1, hsa-mir-196a-2, hsa-mir-196b, hsa-mir-197, hsa-mir-1972-1, hsa-mir-1972-2, hsa-mir-1976, hsa-mir-198, hsa-mir-199a-1, hsa-mir-199a-2, hsa-mir-199b, hsa-mir-19a, hsa-mir-19b-1, hsa-mir-200c, hsa-mir-202, hsa-mir-203a, hsa-mir-203b, hsa-mir-204, hsa-mir-20a, hsa-mir-21, hsa-mir-210,
hsa-mir-2110, hsa-mir-2116, hsa-mir-2117, hsa-mir-212, hsa-mir-214, hsa-mir-216a, hsa-mir-216b, hsa-mir-217, hsa-mir-218-1, hsa-mir-218-2, hsa-mir-219a-1, hsa-mir-219a-2, hsa-mir-22, hsa-mir-221, hsa-mir-222, hsa-mir-2276, hsa-mir-2278, hsa-mir-2355, hsa-mir-2392, hsa-mir-23a, hsa-mir-23b, hsa-mir-24-1, hsa-mir-24-2, hsa-mir-2467, hsa-mir-25,
hsa-mir-2682, hsa-mir-26a-1, hsa-mir-26b, hsa-mir-27a, hsa-mir-27b, hsa-mir-28, hsa-mir-2861, hsa-mir-2909, hsa-mir-29b-2, hsa-mir-29c, hsa-mir-301a, hsa-mir-301b, hsa-mir-3064, hsa-mir-3065, hsa-mir-3085, hsa-mir-30a, hsa-mir-30b, hsa-mir-30c-1, hsa-mir-30d, hsa-mir-30e, hsa-mir-3115, hsa-mir-3116-1, hsa-mir-3116-2, hsa-mir-3117, hsa-mir-3119-2,
hsa-mir-3120, hsa-mir-3121, hsa-mir-3122, hsa-mir-3123, hsa-mir-3124, hsa-mir-3125, hsa-mir-3126, hsa-mir-3127, hsa-mir-3128, hsa-mir-3130-1, hsa-mir-3130-2, hsa-mir-3131, hsa-mir-3132, hsa-mir-3133, hsa-mir-3134, hsa-mir-3135a, hsa-mir-3136, hsa-mir-3137, hsa-mir-3138, hsa-mir-3140, hsa-mir-3142, hsa-mir-3143, hsa-mir-3146, hsa-mir-3148, hsa-mir-3150a,
hsa-mir-3151, hsa-mir-3152, hsa-mir-3153, hsa-mir-3154, hsa-mir-3155a, hsa-mir-3155b, hsa-mir-3156-1, hsa-mir-3156-2, hsa-mir-3156-3, hsa-mir-3157, hsa-mir-3158-1, hsa-mir-3158-2, hsa-mir-3159, hsa-mir-3160-1, hsa-mir-3160-2, hsa-mir-3162, hsa-mir-3163, hsa-mir-3164, hsa-mir-3165, hsa-mir-3166, hsa-mir-3167, hsa-mir-3173, hsa-mir-3174, hsa-mir-3175, hsa-mir-3176,
hsa-mir-3177, hsa-mir-3178, hsa-mir-3179-1, hsa-mir-3179-2, hsa-mir-3179-3, hsa-mir-3179-4, hsa-mir-3180-1, hsa-mir-3180-2, hsa-mir-3180-3, hsa-mir-3180-4, hsa-mir-3180-5, hsa-mir-3181, hsa-mir-3182, hsa-mir-3183, hsa-mir-3184, hsa-mir-3185, hsa-mir-3188, hsa-mir-3189, hsa-mir-3190, hsa-mir-3191, hsa-mir-3192, hsa-mir-3193, hsa-mir-3194, hsa-mir-3196, hsa-mir-3197,
hsa-mir-3198-2, hsa-mir-3199-1, hsa-mir-3199-2, hsa-mir-32, hsa-mir-3202-1, hsa-mir-320a, hsa-mir-320b-2, hsa-mir-320c-2, hsa-mir-320e, hsa-mir-324, hsa-mir-325, hsa-mir-326, hsa-mir-330, hsa-mir-331, hsa-mir-335, hsa-mir-337, hsa-mir-338, hsa-mir-339, hsa-mir-33a, hsa-mir-33b, hsa-mir-340, hsa-mir-342, hsa-mir-345, hsa-mir-346, hsa-mir-34a,
hsa-mir-34b, hsa-mir-34c, hsa-mir-3529, hsa-mir-3605, hsa-mir-3609, hsa-mir-3610, hsa-mir-3611, hsa-mir-3613, hsa-mir-3614, hsa-mir-3615, hsa-mir-3618, hsa-mir-3619, hsa-mir-362, hsa-mir-3620, hsa-mir-3622a, hsa-mir-3622b, hsa-mir-3646, hsa-mir-3648-2, hsa-mir-3649, hsa-mir-3650, hsa-mir-3651, hsa-mir-3652, hsa-mir-3654, hsa-mir-3655, hsa-mir-3657,
hsa-mir-3658, hsa-mir-365a, hsa-mir-3660, hsa-mir-3661, hsa-mir-3662, hsa-mir-3663, hsa-mir-3665, hsa-mir-3666, hsa-mir-3667, hsa-mir-3668, hsa-mir-3671, hsa-mir-3674, hsa-mir-3675, hsa-mir-3677, hsa-mir-3678, hsa-mir-3680-1, hsa-mir-3680-2, hsa-mir-3681, hsa-mir-3684, hsa-mir-3686, hsa-mir-3688-2, hsa-mir-369, hsa-mir-3691, hsa-mir-3692, hsa-mir-370,
hsa-mir-3714, hsa-mir-374a, hsa-mir-375, hsa-mir-377, hsa-mir-378d-2, hsa-mir-378i, hsa-mir-378j, hsa-mir-383, hsa-mir-3908, hsa-mir-3909, hsa-mir-3912, hsa-mir-3913-1, hsa-mir-3913-2, hsa-mir-3915, hsa-mir-3916, hsa-mir-3917, hsa-mir-3922, hsa-mir-3925, hsa-mir-3926-1, hsa-mir-3926-2, hsa-mir-3928, hsa-mir-3929, hsa-mir-3934, hsa-mir-3938, hsa-mir-3939,
hsa-mir-3940, hsa-mir-3941, hsa-mir-3942, hsa-mir-3943, hsa-mir-3944, hsa-mir-3945, hsa-mir-3960, hsa-mir-3972, hsa-mir-3973, hsa-mir-409, hsa-mir-410, hsa-mir-412, hsa-mir-422a, hsa-mir-423, hsa-mir-425, hsa-mir-4251, hsa-mir-4253, hsa-mir-4254, hsa-mir-4256, hsa-mir-4257, hsa-mir-4258, hsa-mir-4260, hsa-mir-4261, hsa-mir-4263, hsa-mir-4266,
hsa-mir-4267, hsa-mir-4273, hsa-mir-4274, hsa-mir-4275, hsa-mir-4276, hsa-mir-4278, hsa-mir-4280, hsa-mir-4281, hsa-mir-4282, hsa-mir-4284, hsa-mir-4285, hsa-mir-4287, hsa-mir-4289, hsa-mir-4293, hsa-mir-4295, hsa-mir-4296, hsa-mir-4298, hsa-mir-4299, hsa-mir-4301, hsa-mir-4304, hsa-mir-4307, hsa-mir-4308, hsa-mir-4310, hsa-mir-4312, hsa-mir-4315-1,
hsa-mir-4315-2, hsa-mir-4316, hsa-mir-4319, hsa-mir-4320, hsa-mir-4322, hsa-mir-4323, hsa-mir-4324, hsa-mir-4326, hsa-mir-4329, hsa-mir-4420, hsa-mir-4421, hsa-mir-4422, hsa-mir-4424, hsa-mir-4425, hsa-mir-4428, hsa-mir-4434, hsa-mir-4435-1, hsa-mir-4435-2, hsa-mir-4436b-1, hsa-mir-4436b-2, hsa-mir-4439, hsa-mir-4440, hsa-mir-4441, hsa-mir-4442, hsa-mir-4443,
hsa-mir-4444-1, hsa-mir-4447, hsa-mir-4448, hsa-mir-4449, hsa-mir-4450, hsa-mir-4451, hsa-mir-4452, hsa-mir-4453, hsa-mir-4458, hsa-mir-4460, hsa-mir-4463, hsa-mir-4467, hsa-mir-4470, hsa-mir-4471, hsa-mir-4473, hsa-mir-4474, hsa-mir-4476, hsa-mir-4477a, hsa-mir-4477b, hsa-mir-4478, hsa-mir-4479, hsa-mir-4481, hsa-mir-4482, hsa-mir-4483, hsa-mir-4485,
hsa-mir-4487, hsa-mir-4488, hsa-mir-4489, hsa-mir-4491, hsa-mir-4492, hsa-mir-4495, hsa-mir-4496, hsa-mir-4498, hsa-mir-4499, hsa-mir-449a, hsa-mir-449b, hsa-mir-449c, hsa-mir-4500, hsa-mir-4504, hsa-mir-4505, hsa-mir-4506, hsa-mir-4510, hsa-mir-4511, hsa-mir-4512, hsa-mir-4513, hsa-mir-4514, hsa-mir-4515, hsa-mir-4517, hsa-mir-4519, hsa-mir-451a,
hsa-mir-4520-1, hsa-mir-4520-2, hsa-mir-4521, hsa-mir-4522, hsa-mir-4523, hsa-mir-4524a, hsa-mir-4525, hsa-mir-4526, hsa-mir-4527, hsa-mir-4528, hsa-mir-4529, hsa-mir-4530, hsa-mir-4531, hsa-mir-4534, hsa-mir-454, hsa-mir-4540, hsa-mir-455, hsa-mir-4633, hsa-mir-4636, hsa-mir-4638, hsa-mir-4639, hsa-mir-4640, hsa-mir-4641, hsa-mir-4642, hsa-mir-4644,
hsa-mir-4645, hsa-mir-4646, hsa-mir-4647, hsa-mir-4648, hsa-mir-4651, hsa-mir-4652, hsa-mir-4653, hsa-mir-4654, hsa-mir-4656, hsa-mir-4657, hsa-mir-4658, hsa-mir-4659a, hsa-mir-466, hsa-mir-4660, hsa-mir-4663, hsa-mir-4664, hsa-mir-4665, hsa-mir-4666a, hsa-mir-4666b, hsa-mir-4667, hsa-mir-4669, hsa-mir-4671, hsa-mir-4672, hsa-mir-4676, hsa-mir-4677,
hsa-mir-4678, hsa-mir-4680, hsa-mir-4681, hsa-mir-4683, hsa-mir-4684, hsa-mir-4685, hsa-mir-4686, hsa-mir-4687, hsa-mir-4688, hsa-mir-4690, hsa-mir-4691, hsa-mir-4692, hsa-mir-4695, hsa-mir-4696, hsa-mir-4698, hsa-mir-4700, hsa-mir-4706, hsa-mir-4707, hsa-mir-4709, hsa-mir-4710, hsa-mir-4711, hsa-mir-4712, hsa-mir-4714, hsa-mir-4716, hsa-mir-4720,
hsa-mir-4721, hsa-mir-4722, hsa-mir-4723, hsa-mir-4724, hsa-mir-4726, hsa-mir-4727, hsa-mir-4728, hsa-mir-4729, hsa-mir-4730, hsa-mir-4731, hsa-mir-4732, hsa-mir-4733, hsa-mir-4734, hsa-mir-4738, hsa-mir-4739, hsa-mir-4740, hsa-mir-4741, hsa-mir-4743, hsa-mir-4744, hsa-mir-4745, hsa-mir-4747, hsa-mir-4748, hsa-mir-4749, hsa-mir-4750, hsa-mir-4751,
hsa-mir-4753, hsa-mir-4754, hsa-mir-4755, hsa-mir-4757, hsa-mir-4758, hsa-mir-4761, hsa-mir-4764, hsa-mir-4765, hsa-mir-4766, hsa-mir-4768, hsa-mir-4769, hsa-mir-4771-1, hsa-mir-4771-2, hsa-mir-4773-1, hsa-mir-4774, hsa-mir-4775, hsa-mir-4776-2, hsa-mir-4779, hsa-mir-4781, hsa-mir-4782, hsa-mir-4783, hsa-mir-4784, hsa-mir-4785, hsa-mir-4786, hsa-mir-4787,
hsa-mir-4793, hsa-mir-4794, hsa-mir-4795, hsa-mir-4796, hsa-mir-4797, hsa-mir-4798, hsa-mir-4799, hsa-mir-4800, hsa-mir-4803, hsa-mir-4804, hsa-mir-483, hsa-mir-484, hsa-mir-486-1, hsa-mir-489, hsa-mir-491, hsa-mir-496, hsa-mir-497, hsa-mir-4999, hsa-mir-499a, hsa-mir-5000, hsa-mir-5001, hsa-mir-5003, hsa-mir-5004, hsa-mir-5008, hsa-mir-5009,
hsa-mir-500a, hsa-mir-500b, hsa-mir-501, hsa-mir-5010, hsa-mir-502, hsa-mir-504, hsa-mir-5047, hsa-mir-505, hsa-mir-5087, hsa-mir-5088, hsa-mir-5089, hsa-mir-5090, hsa-mir-5091, hsa-mir-5092, hsa-mir-5093, hsa-mir-5094, hsa-mir-5187, hsa-mir-5188, hsa-mir-5189, hsa-mir-5190, hsa-mir-5191, hsa-mir-5193, hsa-mir-5196, hsa-mir-521-1, hsa-mir-522,
hsa-mir-532, hsa-mir-541, hsa-mir-544b, hsa-mir-545, hsa-mir-548a-3, hsa-mir-548aa-2, hsa-mir-548ac, hsa-mir-548ah, hsa-mir-548aj-1, hsa-mir-548ak, hsa-mir-548al, hsa-mir-548aq, hsa-mir-548ar, hsa-mir-548as, hsa-mir-548at, hsa-mir-548ax, hsa-mir-548ay, hsa-mir-548b, hsa-mir-548bb, hsa-mir-548c, hsa-mir-548d-1, hsa-mir-548d-2, hsa-mir-548e, hsa-mir-548f-1, hsa-mir-548f-5,
hsa-mir-548g, hsa-mir-548h-3, hsa-mir-548h-5, hsa-mir-548i-2, hsa-mir-548j, hsa-mir-548k, hsa-mir-548l, hsa-mir-548n, hsa-mir-548o-2, hsa-mir-548q, hsa-mir-548s, hsa-mir-548t, hsa-mir-548u, hsa-mir-548v, hsa-mir-548x-2, hsa-mir-548z, hsa-mir-550a-1, hsa-mir-550a-2, hsa-mir-550a-3, hsa-mir-550b-1, hsa-mir-551a, hsa-mir-551b, hsa-mir-553, hsa-mir-554, hsa-mir-555,
hsa-mir-556, hsa-mir-5571, hsa-mir-5572, hsa-mir-558, hsa-mir-5581, hsa-mir-5582, hsa-mir-5583-1, hsa-mir-5584, hsa-mir-5585, hsa-mir-5587, hsa-mir-5591, hsa-mir-561, hsa-mir-564, hsa-mir-567, hsa-mir-568, hsa-mir-5680, hsa-mir-5681a, hsa-mir-5684, hsa-mir-5685, hsa-mir-5687, hsa-mir-5689, hsa-mir-569, hsa-mir-5690, hsa-mir-5691, hsa-mir-5692c-2,
hsa-mir-5694, hsa-mir-5695, hsa-mir-5696, hsa-mir-5697, hsa-mir-5698, hsa-mir-5699, hsa-mir-5700, hsa-mir-5702, hsa-mir-5703, hsa-mir-5704, hsa-mir-5706, hsa-mir-5708, hsa-mir-571, hsa-mir-574, hsa-mir-575, hsa-mir-576, hsa-mir-578, hsa-mir-5787, hsa-mir-579, hsa-mir-580, hsa-mir-581, hsa-mir-583, hsa-mir-584, hsa-mir-585, hsa-mir-586,
hsa-mir-587, hsa-mir-589, hsa-mir-590, hsa-mir-591, hsa-mir-592, hsa-mir-593, hsa-mir-597, hsa-mir-598, hsa-mir-601, hsa-mir-603, hsa-mir-604, hsa-mir-605, hsa-mir-606, hsa-mir-6068, hsa-mir-607, hsa-mir-6070, hsa-mir-6073, hsa-mir-6075, hsa-mir-6077, hsa-mir-6079, hsa-mir-608, hsa-mir-6080, hsa-mir-6081, hsa-mir-6084, hsa-mir-6090,
hsa-mir-611, hsa-mir-612, hsa-mir-6124, hsa-mir-6125, hsa-mir-6129, hsa-mir-613, hsa-mir-6132, hsa-mir-6133, hsa-mir-6134, hsa-mir-614, hsa-mir-615, hsa-mir-616, hsa-mir-617, hsa-mir-619, hsa-mir-620, hsa-mir-623, hsa-mir-624, hsa-mir-625, hsa-mir-626, hsa-mir-627, hsa-mir-628, hsa-mir-629, hsa-mir-630, hsa-mir-632, hsa-mir-635,
hsa-mir-636, hsa-mir-637, hsa-mir-638, hsa-mir-639, hsa-mir-640, hsa-mir-641, hsa-mir-642a, hsa-mir-642b, hsa-mir-643, hsa-mir-644a, hsa-mir-646, hsa-mir-647, hsa-mir-648, hsa-mir-6499, hsa-mir-6500, hsa-mir-6501, hsa-mir-6502, hsa-mir-6504, hsa-mir-6505, hsa-mir-6506, hsa-mir-6508, hsa-mir-6509, hsa-mir-6510, hsa-mir-6511a-1, hsa-mir-6511a-2,
hsa-mir-6511a-3, hsa-mir-6511a-4, hsa-mir-6511b-1, hsa-mir-6511b-2, hsa-mir-6512, hsa-mir-6513, hsa-mir-6514, hsa-mir-6515, hsa-mir-6516, hsa-mir-652, hsa-mir-6529, hsa-mir-653, hsa-mir-656, hsa-mir-657, hsa-mir-658, hsa-mir-659, hsa-mir-660, hsa-mir-661, hsa-mir-663a, hsa-mir-664a, hsa-mir-664b, hsa-mir-665, hsa-mir-671, hsa-mir-6715a, hsa-mir-6716,
hsa-mir-6717, hsa-mir-6718, hsa-mir-6719, hsa-mir-6721, hsa-mir-6726, hsa-mir-6727, hsa-mir-6728, hsa-mir-6729, hsa-mir-6730, hsa-mir-6731, hsa-mir-6732, hsa-mir-6733, hsa-mir-6734, hsa-mir-6736, hsa-mir-6737, hsa-mir-6738, hsa-mir-6739, hsa-mir-6740, hsa-mir-6741, hsa-mir-6742, hsa-mir-6743, hsa-mir-6745, hsa-mir-6746, hsa-mir-6747, hsa-mir-6748,
hsa-mir-6749, hsa-mir-675, hsa-mir-6750, hsa-mir-6751, hsa-mir-6752, hsa-mir-6753, hsa-mir-6754, hsa-mir-6755, hsa-mir-6756, hsa-mir-6757, hsa-mir-6758, hsa-mir-6759, hsa-mir-6760, hsa-mir-6761, hsa-mir-6762, hsa-mir-6763, hsa-mir-6765, hsa-mir-6766, hsa-mir-6767, hsa-mir-6768, hsa-mir-6769a, hsa-mir-6769b, hsa-mir-6770-1, hsa-mir-6770-2, hsa-mir-6770-3,
hsa-mir-6771, hsa-mir-6772, hsa-mir-6773, hsa-mir-6774, hsa-mir-6775, hsa-mir-6776, hsa-mir-6777, hsa-mir-6779, hsa-mir-6780a, hsa-mir-6780b, hsa-mir-6781, hsa-mir-6782, hsa-mir-6783, hsa-mir-6784, hsa-mir-6786, hsa-mir-6787, hsa-mir-6789, hsa-mir-6790, hsa-mir-6791, hsa-mir-6793, hsa-mir-6794, hsa-mir-6796, hsa-mir-6797, hsa-mir-6798, hsa-mir-6799,
hsa-mir-6800, hsa-mir-6801, hsa-mir-6802, hsa-mir-6803, hsa-mir-6804, hsa-mir-6805, hsa-mir-6806, hsa-mir-6807, hsa-mir-6808, hsa-mir-6809, hsa-mir-6810, hsa-mir-6811, hsa-mir-6812, hsa-mir-6813, hsa-mir-6814, hsa-mir-6815, hsa-mir-6816, hsa-mir-6817, hsa-mir-6818, hsa-mir-6819, hsa-mir-6820, hsa-mir-6821, hsa-mir-6822, hsa-mir-6823, hsa-mir-6824,
hsa-mir-6825, hsa-mir-6826, hsa-mir-6827, hsa-mir-6828, hsa-mir-6829, hsa-mir-6830, hsa-mir-6831, hsa-mir-6832, hsa-mir-6833, hsa-mir-6834, hsa-mir-6835, hsa-mir-6836, hsa-mir-6837, hsa-mir-6838, hsa-mir-6840, hsa-mir-6841, hsa-mir-6842, hsa-mir-6843, hsa-mir-6844, hsa-mir-6845, hsa-mir-6847, hsa-mir-6848, hsa-mir-6849, hsa-mir-6850, hsa-mir-6851,
hsa-mir-6852, hsa-mir-6853, hsa-mir-6854, hsa-mir-6855, hsa-mir-6856, hsa-mir-6857, hsa-mir-6859-1, hsa-mir-6859-3, hsa-mir-6860, hsa-mir-6861, hsa-mir-6862-1, hsa-mir-6862-2, hsa-mir-6863, hsa-mir-6864, hsa-mir-6865, hsa-mir-6866, hsa-mir-6867, hsa-mir-6868, hsa-mir-6869, hsa-mir-6870, hsa-mir-6871, hsa-mir-6872, hsa-mir-6873, hsa-mir-6874, hsa-mir-6875,
hsa-mir-6876, hsa-mir-6877, hsa-mir-6878, hsa-mir-6879, hsa-mir-6880, hsa-mir-6881, hsa-mir-6882, hsa-mir-6883, hsa-mir-6884, hsa-mir-6885, hsa-mir-6886, hsa-mir-6887, hsa-mir-6888, hsa-mir-6889, hsa-mir-6891, hsa-mir-6892, hsa-mir-6893, hsa-mir-6894, hsa-mir-6895, hsa-mir-7-1, hsa-mir-7106, hsa-mir-7107, hsa-mir-7108, hsa-mir-7109, hsa-mir-711,
hsa-mir-7110, hsa-mir-7111, hsa-mir-7112, hsa-mir-7113, hsa-mir-7114, hsa-mir-7150, hsa-mir-7151, hsa-mir-7152, hsa-mir-7153, hsa-mir-7155, hsa-mir-7157, hsa-mir-7160, hsa-mir-7161, hsa-mir-718, hsa-mir-759, hsa-mir-760, hsa-mir-761, hsa-mir-762, hsa-mir-765, hsa-mir-766, hsa-mir-769, hsa-mir-770, hsa-mir-7703, hsa-mir-7704, hsa-mir-7705,
hsa-mir-7706, hsa-mir-7843, hsa-mir-7844, hsa-mir-7845, hsa-mir-7846, hsa-mir-7847, hsa-mir-7848, hsa-mir-7849, hsa-mir-7850, hsa-mir-7851, hsa-mir-7852, hsa-mir-7854, hsa-mir-7855, hsa-mir-7973-1, hsa-mir-7973-2, hsa-mir-7974, hsa-mir-7976, hsa-mir-7977, hsa-mir-7978, hsa-mir-8055, hsa-mir-8057, hsa-mir-8058, hsa-mir-8062, hsa-mir-8064, hsa-mir-8066,
hsa-mir-8067, hsa-mir-8070, hsa-mir-8072, hsa-mir-8073, hsa-mir-8076, hsa-mir-8077, hsa-mir-8079, hsa-mir-8082, hsa-mir-8085, hsa-mir-8086, hsa-mir-873, hsa-mir-874, hsa-mir-876, hsa-mir-877, hsa-mir-887, hsa-mir-9-1, hsa-mir-9-2, hsa-mir-9-3, hsa-mir-922, hsa-mir-92a-1, hsa-mir-92b, hsa-mir-93, hsa-mir-933, hsa-mir-935, hsa-mir-936,
hsa-mir-937, hsa-mir-938, hsa-mir-939, hsa-mir-940, hsa-mir-942, hsa-mir-943, hsa-mir-95, hsa-mir-9500, hsa-mir-9898, hsa-mir-9900, hsa-mir-9986, hsa-mir-99a, hsa-mir-99b

microRNA set: Cardiovascular
